# GO0043587 tongue morphogenesis

Organism: Mus musculus
Source: miEAA, miRWalk GO mature

microRNAs (3):
- mmu-miR-17-5p
- mmu-miR-182-5p
- mmu-miR-425-5p
